Organism: Homo sapiens
Source: Alliance of Genome Resources disease annotations
Evidence codes: IAGP association of genotype and phenotype

Associated genes (1):
- FLT4 (fms related receptor tyrosine kinase 4): implicated, IAGP

Disease: hereditary lymphedema IA
A hereditary lymphedema characterized by autosomal dominant inheritance that has material basis in mutation in the FLT4 gene on chromosome 5q35.
Identifier: DOID:0070210
Synonyms: early-onset primary congenital lymphedema; hereditary lymphedema type I; LMPH1A; LMPHM1; LYMPHATIC MALFORMATION 1; MILROY DISEASE LYMPHEDEMA
Parent terms: is a hereditary lymphedema; is a autosomal dominant disease
